# Multiple Sclerosis

Organism: Homo sapiens
Source: Comparative Toxicogenomics Database

Marker or mechanism genes (61):
- NABP1 (nucleic acid binding protein 1): PMID 31068361
- BCHE (butyrylcholinesterase): PMID 20122907
- CBLB (Cbl proto-oncogene B): PMID 20453840
- IL1B (interleukin 1 beta): PMID 15210533, 25458313
- CD44 (CD44 molecule (IN blood group)): PMID 31068361
- STAT4 (signal transducer and activator of transcription 4): PMID 24076602
- RNF19A (ring finger protein 19A, RBR E3 ubiquitin protein ligase): PMID 31068361
- CD6 (CD6 molecule): PMID 19525953, 24076602
- JARID2 (jumonji and AT-rich interaction domain containing 2): PMID 31068361
- ZNF267 (zinc finger protein 267): PMID 31068361
- TRAF1 (TNF receptor associated factor 1): PMID 31068361
- P2RX7 (purinergic receptor P2X 7): PMID 17728465
- FASLG (Fas ligand): PMID 31068361
- IL12A (interleukin 12A): PMID 24076602
- SELE (selectin E): PMID 20175758
- KLHL6 (kelch like family member 6): PMID 31068361
- SLC11A1 (solute carrier family 11 member 1): PMID 16597321
- CLEC16A (C-type lectin domain containing 16A): PMID 18946483, 19525955
- CD40 (CD40 molecule): PMID 19525955
- NLRP3 (NLR family pyrin domain containing 3): PMID 25458313
- IL10 (interleukin 10): PMID 23517930
- CMAHP (cytidine monophospho-N-acetylneuraminic acid hydroxylase, pseudogene): PMID 31068361
- SYS1 (SYS1 golgi trafficking protein): PMID 31068361
- IRF8 (interferon regulatory factor 8): PMID 19525953
- TNFAIP3 (TNF alpha induced protein 3): PMID 24076602
- IL1RN (interleukin 1 receptor antagonist): PMID 25458313
- IL7R (interleukin 7 receptor): PMID 17660530, 17660816, 17660817, 19525955
- LRRC8C (leucine rich repeat containing 8 VRAC subunit C): PMID 31068361
- TYK2 (tyrosine kinase 2): PMID 19525955
- IL17A (interleukin 17A): PMID 23517930
- CASP1 (caspase 1): PMID 25458313
- HLA-DRB1 (major histocompatibility complex, class II, DR beta 1): PMID 25911099
- KCNJ10 (potassium inwardly rectifying channel subfamily J member 10): PMID 24070676
- DUSP28 (dual specificity phosphatase 28): PMID 31068361
- KIF1B (kinesin family member 1B): PMID 18997785
- XBP1 (X-box binding protein 1): PMID 30661753
- CD58 (CD58 molecule): PMID 19525955, 24076602
- ICAM1 (intercellular adhesion molecule 1): PMID 20175758
- ERN1 (endoplasmic reticulum to nucleus signaling 1): PMID 30661753
- TNFRSF1A (TNF receptor superfamily member 1A): PMID 19525953, 24076602
- RBPJ (recombination signal binding protein for immunoglobulin kappa J region): PMID 25853421
- VDR (vitamin D receptor): PMID 25853421
- NECTIN2 (nectin cell adhesion molecule 2): PMID 16738668
- GC (GC vitamin D binding protein): PMID 25590278
- IL2RA (interleukin 2 receptor subunit alpha): PMID 17660530, 19119414, 19525955, 24076602
- HLA-DRA (major histocompatibility complex, class II, DR alpha): PMID 17660530
- IFNG (interferon gamma): PMID 23517930
- HLA-DQB1 (major histocompatibility complex, class II, DQ beta 1): OMIM 126200
- CLDN11 (claudin 11): PMID 25911099
- APOE (apolipoprotein E): PMID 15048896
- VCAM1 (vascular cell adhesion molecule 1): PMID 20175758
- CD96 (CD96 molecule): PMID 31068361
- NEDD9 (neural precursor cell expressed, developmentally down-regulated 9): PMID 31068361
- CCL20 (C-C motif chemokine ligand 20): PMID 31068361
- TNFSF14 (TNF superfamily member 14): PMID 24076602
- PRNP (prion protein (Kanno blood group)): PMID 31068361
- VHL (von Hippel-Lindau tumor suppressor): PMID 31068361
- IL7 (interleukin 7): PMID 17660816
- AIM2 (absent in melanoma 2): PMID 31068361
- HLA-DPB1 (major histocompatibility complex, class II, DP beta 1): PMID 17956852
- CDK17 (cyclin dependent kinase 17): PMID 31068361

Therapeutic target genes (5):
- CNR1 (cannabinoid receptor 1): PMID 12876144
- IFNB1 (interferon beta 1): PMID 10520943, 12424511, 12432978, 23517930, 27806875
- IL1B (interleukin 1 beta): PMID 15210533, 25458313
- MCAM (melanoma cell adhesion molecule): PMID 23595028
- POMC (proopiomelanocortin): PMID 2843795, 9664777

Identifier: MESH:D009103
